# recombinational repair

Organism: Danio rerio
Source: Gene Ontology annotations
Aspect: biological process
Evidence codes: IBA biological aspect of ancestor; IEA electronic annotation

A DNA repair process that involves the exchange, reciprocal or nonreciprocal, of genetic material between the broken DNA molecule and a homologous DNA region.

Genes annotated directly (2):
- hrob (homologous recombination factor with OB-fold): involved in, IEA
- rhno1 (RAD9-HUS1-RAD1 interacting nuclear orphan 1): involved in, IBA

Further genes annotated to more specific terms (51):
- mcmdc2 (minichromosome maintenance domain containing 2)
- mre11a (MRE11 homolog A, double strand break repair nuclease)
- rad21b (RAD21 cohesin complex component b)
- palb2 (partner and localizer of BRCA2)
- mms22l (MMS22-like, DNA repair protein)
- sfr1 (SWI5-dependent homologous recombination repair protein 1)
- rad54l (RAD54 like)
- nbn (nibrin)
- si:dkey-119f1.1 (si:dkey-119f1.1)
- cdc7 (cell division cycle 7 homolog (S. cerevisiae))
- samhd1a (SAM domain and HD domain 1a)
- nipbla (NIPBL cohesin loading factor a)
- smc5 (structural maintenance of chromosomes 5)
- swi5 (SWI5 homologous recombination repair protein)
- ppp4cb (protein phosphatase 4, catalytic subunit b)
- rad21a (RAD21 cohesin complex component a)
- nsmce1 (NSE1 component of SMC5/6 complex)
- brca2 (BRCA2 DNA repair associated)
- recql4 (RecQ helicase-like 4)
- nipblb (NIPBL cohesin loading factor b)
- rmi1 (RMI1, RecQ mediated genome instability 1, homolog (S. cerevisiae))
- mcm8 (minichromosome maintenance 8 homologous recombination repair factor)
- kat5b (lysine acetyltransferase 5b)
- rpa1 (replication protein A1)
- helq (helicase, POLQ like)
- ppp4ca (protein phosphatase 4, catalytic subunit a)
- zswim7 (zinc finger, SWIM-type containing 7)
- nabp2 (nucleic acid binding protein 2)
- blm (BLM RecQ like helicase)
- mcm2 (minichromosome maintenance complex component 2)
- zfyve26 (zinc finger, FYVE domain containing 26)
- gins4 (GINS complex subunit 4 (Sld5 homolog))
- rad51 (RAD51 recombinase)
- recql (RecQ helicase-like)
- meiob (meiosis specific with OB-fold)
- swsap1 (SWIM-type zinc finger 7 associated protein 1)
- ap5s1 (adaptor related protein complex 5 subunit sigma 1)
- cdc45 (CDC45 cell division cycle 45 homolog (S. cerevisiae))
- nabp1a (nucleic acid binding protein 1a)
- mus81 (MUS81 structure-specific endonuclease subunit)
- wdr48b (WD repeat domain 48b)
- tonsl (tonsoku-like, DNA repair protein)
- fan1 (FANCD2 and FANCI associated nuclease 1)
- rad52 (RAD52 homolog, DNA repair protein)
- rad51d (RAD51 paralog D)
- xrcc2 (X-ray repair complementing 2)
- atm (ATM serine/threonine kinase)
- slx1b (structure-specific endonuclease subunit SLX1B)
- mcm9 (minichromosome maintenance 9 homologous recombination repair factor)
- rad54b (RAD54 homolog B)
- mcm3 (minichromosome maintenance complex component 3)

Identifier: GO:0000725
Parent terms: is a DNA repair; is a DNA recombination
Child terms with annotated genes: double-strand break repair via homologous recombination (51); mitochondrial double-strand break repair via homologous recombination (1)
